BL3942 (P4HA2)
Homo sapiens, Harmonizome dataset NURSA Protein Complexes

Set type: protein complex
Association: protein-protein complex associations by identification of protein in complex recovered using IP-MS
Measurement: protein complex by immuno-precipitation followed by mass spectrometry

Genes (148):
ACTB ACTG1 ACTG2 ACTL6A AHNAK ALYREF ANLN API5 ARL1 CCDC6 CCT4 CDC5L CEP85 CLTC CNOT1 COQ6 CRLF3 CSTA DCD DDB1 DDX17 DDX19B DDX39A DDX3X DDX46
DDX5 DOCK4 DSG1 DSP DYNC1H1 EEF1A1 EEF1A2 EFTUD2 EIF4A1 EIF4A3 ELAVL1 ELMO2 FEN1 FHL3 FLNA FNBP4 FUBP1 GAPDH GAR1 GATAD2A GCN1 GTF2I GTF3C3 HCFC1 HDAC1
HDLBP HLTF HNRNPH1 HNRNPK HNRNPU HRNR HSP90AA1 HSP90AB1 HSPA1A HSPA1B HSPA1L HSPA2 HSPA5 HSPA6 HSPA8 HSPB1 IQGAP1 IRAG2 KHDRBS1 LMNA MAD1L1 MATR3 MKI67 MSH2 MSH6
MTA2 MTREX MYH9 NACC1 NDRG1 NIBAN2 NOLC1 NPM1 NUMA1 OXSR1 P4HA1 P4HA2 P4HB PARP1 PBRM1 PCBP1 PCBP2 PDS5A POLDIP3 POLR1E PRDX1 PRDX6 PTBP1 PUF60 RAB3GAP1
RACGAP1 RAD50 RANGAP1 RBM17 RFC1 RFC2 RFC3 RFC4 RIF1 RPA1 RPL11 RPL12 RPLP0 RUVBL1 RUVBL2 SAR1B SF3A1 SFPQ SMARCC1 SMARCC2 SMARCE1 SMC1A SMC3 SYMPK TARDBP
TCOF1 TMPO TOP2A TOP2B TPM3 TPR TRIP13 TUBA1C TUBA3E TUBA4A TUBB TUBB2A TUBB3 TUBB4B TUBB6 TUBB7P UBA5 UBA52 USH2A VIM WAPL WRNIP1 XRCC6
